microRNA set: GO0090181 regulation of cholesterol metabolic process
Species: Homo sapiens
Database: miEAA, miRWalk GO mature

microRNAs (5):
- hsa-miR-615-3p
- hsa-miR-124-3p
- hsa-miR-31-3p
- hsa-miR-935
- hsa-miR-1-3p
